positive regulation of xenophagy
Canis lupus familiaris, Gene Ontology annotations

Any process that activates or increases the frequency, rate or extent of xenophagy.

Identifier: GO:1904417
Synonyms: up regulation of xenophagy; up-regulation of xenophagy; upregulation of xenophagy
Parent terms: is a positive regulation of macroautophagy; is a positive regulation of defense response; is a positive regulation of response to external stimulus; is a regulation of xenophagy
Regulates: positively regulates xenophagy
Aspect: biological process
Evidence codes: IEA electronic annotation

Genes annotated directly (3):
- LRSAM1 (leucine rich repeat and sterile alpha motif containing 1): involved in, IEA
- OPTN (optineurin): involved in, IEA
- RNF31 (ring finger protein 31): involved in, IEA
